AHR Signaling in Tr1 Cells Function
Homo sapiens, Enrichr library Elsevier Pathway Collection

Set type: genes taking part in a curated pathway
Resource: http://www.transgene.ru/disease-pathways/

Genes (29):
- AHR (aryl hydrocarbon receptor)
- AKT1 (AKT serine/threonine kinase 1)
- GADD45G (growth arrest and DNA damage inducible gamma)
- GZMB (granzyme B)
- ICOS (inducible T cell costimulator)
- IFNG (interferon gamma)
- IL10 (interleukin 10)
- IL21 (interleukin 21)
- IL21R (interleukin 21 receptor)
- IL27 (interleukin 27)
- IL27RA (interleukin 27 receptor subunit alpha)
- IL2RG (interleukin 2 receptor subunit gamma)
- IL6ST (interleukin 6 cytokine family signal transducer)
- JAK1 (Janus kinase 1)
- JAK2 (Janus kinase 2)
- JAK3 (Janus kinase 3)
- MAF (MAF bZIP transcription factor)
- MAP3K14 (mitogen-activated protein kinase kinase kinase 14)
- MAP3K4 (mitogen-activated protein kinase kinase kinase 4)
- MAP3K8 (mitogen-activated protein kinase kinase kinase 8)
- MAPK14 (mitogen-activated protein kinase 14)
- NFKBIA (NFKB inhibitor alpha)
- PDPK1 (3-phosphoinositide dependent protein kinase 1)
- PRDM1 (PR/SET domain 1)
- RORC (RAR related orphan receptor C)
- RUNX1 (RUNX family transcription factor 1)
- STAT1 (signal transducer and activator of transcription 1)
- STAT3 (signal transducer and activator of transcription 3)
- TBX21 (T-box transcription factor 21)
